GO term: glycolate catabolic process
Species: Mus musculus
Database: Gene Ontology annotations
Description: The chemical reactions and pathways resulting in the breakdown of glycolate, the anion of hydroxyethanoic acid (glycolic acid).
Identifier: GO:0046296
Synonyms: glycolate breakdown; glycolate catabolism; glycolate degradation
Parent terms: is a glycolate metabolic process; is a primary alcohol catabolic process; is a monocarboxylic acid catabolic process
Aspect: biological process
Evidence codes: IEA electronic annotation; ISO sequence orthology; ISS sequence or structural similarity

Genes annotated directly (1):
- Hao1 (hydroxyacid oxidase 1, liver): involved in, ISS; IEA; ISO
